Gene list: PMC7529769-41467 2020 18758 MOESM5 ESM.xlsx-Supplementary Data 11-Supplementary Data 11 Physical Activities Diffrences Between IR And IS Individuals INSR
Species: Homo sapiens
Database: Enrichr library Rummagene kinases
Study: PMC7529769
Set type: gene sets mined from supplementary tables of open-access papers
Resource: https://rummagene.com/

Genes (149):
- AAMDC (adipogenesis associated Mth938 domain containing)
- AAMP (angio associated migratory cell protein)
- ACP4 (acid phosphatase 4)
- ACSBG2 (acyl-CoA synthetase bubblegum family member 2)
- ACKR4 (atypical chemokine receptor 4)
- ADAM15 (ADAM metallopeptidase domain 15)
- ACACB (acetyl-CoA carboxylase beta)
- ABI2 (abl interactor 2)
- APOL2 (apolipoprotein L2)
- ABHD16A (abhydrolase domain containing 16A, phospholipase)
- ALB (albumin)
- ABLIM1 (actin binding LIM protein 1)
- ACP5 (acid phosphatase 5, tartrate resistant)
- CEP290 (centrosomal protein 290)
- ABCA12 (ATP binding cassette subfamily A member 12)
- ABR (ABR activator of RhoGEF and GTPase)
- ACSM3 (acyl-CoA synthetase medium chain family member 3)
- ABHD12B (abhydrolase domain containing 12B)
- ABCF2 (ATP binding cassette subfamily F member 2)
- ABCG1 (ATP binding cassette subfamily G member 1)
- AAGAB (alpha and gamma adaptin binding protein)
- ACTR6 (actin related protein 6)
- ACTR1A (actin related protein 1A)
- A2M (alpha-2-macroglobulin)
- ADA (adenosine deaminase)
- ACSBG1 (acyl-CoA synthetase bubblegum family member 1)
- ABI3 (ABI family member 3)
- ABCC3 (ATP binding cassette subfamily C member 3)
- ABAT (4-aminobutyrate aminotransferase)
- ACLY (ATP citrate lyase)
- F2 (coagulation factor II, thrombin)
- MASP2 (MBL associated serine protease 2)
- ACVR2A (activin A receptor type 2A)
- ABRACL (ABRA C-terminal like)
- ACTR1B (actin related protein 1B)
- ACAT2 (acetyl-CoA acetyltransferase 2)
- ACTL6A (actin like 6A)
- ACAP1 (ArfGAP with coiled-coil, ankyrin repeat and PH domains 1)
- ABHD16B (abhydrolase domain containing 16B)
- ACOT13 (acyl-CoA thioesterase 13)
- ACTN3 (actinin alpha 3)
- ABCA2 (ATP binding cassette subfamily A member 2)
- CD5L (CD5 molecule like)
- ACSL4 (acyl-CoA synthetase long chain family member 4)
- ABCC6 (ATP binding cassette subfamily C member 6)
- ACOT8 (acyl-CoA thioesterase 8)
- ACSS1 (acyl-CoA synthetase short chain family member 1)
- ABT1 (activator of basal transcription 1)
- A1CF (APOBEC1 complementation factor)
- ABHD1 (abhydrolase domain containing 1)
- ACAD11 (acyl-CoA dehydrogenase family member 11)
- AATF (apoptosis antagonizing transcription factor)
- ACTL7A (actin like 7A)
- ACP3 (acid phosphatase 3)
- ACOT2 (acyl-CoA thioesterase 2)
- ACAP2 (ArfGAP with coiled-coil, ankyrin repeat and PH domains 2)
- ACVR2B (activin A receptor type 2B)
- ABCC10 (ATP binding cassette subfamily C member 10)
- ACO1 (aconitase 1)
- ACTRT3 (actin related protein T3)
- ACSS2 (acyl-CoA synthetase short chain family member 2)
- ABCF1 (ATP binding cassette subfamily F member 1)
- HPR (haptoglobin-related protein)
- ABCA1 (ATP binding cassette subfamily A member 1)
- CP (ceruloplasmin)
- C1R (complement C1r)
- APOM (apolipoprotein M)
- ABCF2-H2BK1 (ABCF2-H2BK1 readthrough)
- ABTB2 (ankyrin repeat and BTB domain containing 2)
- ACTB (actin beta)
- IGLL1 (immunoglobulin lambda like polypeptide 1)
- ACOT1 (acyl-CoA thioesterase 1)
- ACSL1 (acyl-CoA synthetase long chain family member 1)
- ACOT9 (acyl-CoA thioesterase 9)
- ACBD3 (acyl-CoA binding domain containing 3)
- ABL1 (ABL proto-oncogene 1, non-receptor tyrosine kinase)
- ABI3BP (ABI family member 3 binding protein)
- ABHD11 (abhydrolase domain containing 11)
- ACD (ACD shelterin complex subunit and telomerase recruitment factor)
- IGLL5 (immunoglobulin lambda like polypeptide 5)
- ACOX2 (acyl-CoA oxidase 2)
- ACAA2 (acetyl-CoA acyltransferase 2)
- ACADM (acyl-CoA dehydrogenase medium chain)
- ACTR10 (actin related protein 10)
- GPT (glutamic--pyruvic transaminase)
- ACAP3 (ArfGAP with coiled-coil, ankyrin repeat and PH domains 3)
- ACAT1 (acetyl-CoA acetyltransferase 1)
- ADAD2 (adenosine deaminase domain containing 2)
- ACTR3 (actin related protein 3)
- ABCE1 (ATP binding cassette subfamily E member 1)
- ACBD4 (acyl-CoA binding domain containing 4)
- ABCC4 (ATP binding cassette subfamily C member 4 (PEL blood group))
- ACAD8 (acyl-CoA dehydrogenase family member 8)
- ABCB8 (ATP binding cassette subfamily B member 8)
- ABCB6 (ATP binding cassette subfamily B member 6 (LAN blood group))
- ACTA2 (actin alpha 2, smooth muscle)
- ACSM1 (acyl-CoA synthetase medium chain family member 1)
- ABLIM3 (actin binding LIM protein family member 3)
- ACIN1 (apoptotic chromatin condensation inducer 1)
- PRXL2C (peroxiredoxin like 2C)
- AANAT (aralkylamine N-acetyltransferase)
- ACSL5 (acyl-CoA synthetase long chain family member 5)
- ATRN (attractin)
- ADAM17 (ADAM metallopeptidase domain 17)
- AARS1 (alanyl-tRNA synthetase 1)
- ABCA7 (ATP binding cassette subfamily A member 7)
- AAK1 (AP2 associated kinase 1)
- ABHD17A (abhydrolase domain containing 17A, depalmitoylase)
- ADAM12 (ADAM metallopeptidase domain 12)
- ABHD15 (abhydrolase domain containing 15)
- ACADVL (acyl-CoA dehydrogenase very long chain)
- ADAM10 (ADAM metallopeptidase domain 10)
- ADAM19 (ADAM metallopeptidase domain 19)
- ACACA (acetyl-CoA carboxylase alpha)
- HP (haptoglobin)
- ACOT7 (acyl-CoA thioesterase 7)
- ABCB4 (ATP binding cassette subfamily B member 4)
- APOL1 (apolipoprotein L1)
- ABCA3 (ATP binding cassette subfamily A member 3)
- ACSF3 (acyl-CoA synthetase family member 3)
- ACMSD (aminocarboxymuconate semialdehyde decarboxylase)
- ACAA1 (acetyl-CoA acyltransferase 1)
- A1BG (alpha-1-B glycoprotein)
- ABHD2 (abhydrolase domain containing 2, acylglycerol lipase)
- ACP2 (acid phosphatase 2, lysosomal)
- LMTK1 (lemur tail kinase 1)
- ACRBP (acrosin binding protein)
- ABI1 (abl interactor 1)
- ACBD6 (acyl-CoA binding domain containing 6)
- AASDH (aminoadipate-semialdehyde dehydrogenase)
- ACTN4 (actinin alpha 4)
- F13A1 (coagulation factor XIII A chain)
- ABL2 (ABL proto-oncogene 2, non-receptor tyrosine kinase)
- ABCA4 (ATP binding cassette subfamily A member 4)
- ACTN1 (actinin alpha 1)
- MAPDA (N6-Methyl-AMP deaminase)
- ABHD12 (abhydrolase domain containing 12, lysophospholipase)
- ACTR2 (actin related protein 2)
- ACOX1 (acyl-CoA oxidase 1)
- ACYP2 (acylphosphatase 2)
- ACO2 (aconitase 2)
- ABCC1 (ATP binding cassette subfamily C member 1 (ABCC1 blood group))
- ACBD5 (acyl-CoA binding domain containing 5)
- ABRA (actin binding Rho activating protein)
- ABHD8 (abhydrolase domain containing 8)
- ACTG1 (actin gamma 1)
- ABCD1 (ATP binding cassette subfamily D member 1)
- ACTL10 (actin like 10)
- ACAN (aggrecan)
